Organism: Xenopus tropicalis
Source: Alliance of Genome Resources disease annotations
Evidence codes: IEA electronic annotation

Associated genes (5):
- comt (catechol-O-methyltransferase): implicated via orthology, IEA based on COMT (Hsa)
- comt.2 (catechol-O-methyltransferase gene 2): implicated via orthology, IEA based on COMT (Hsa)
- drd4 (dopamine receptor D4): implicated via orthology, IEA based on DRD4 (Hsa)
- htr2a (5-hydroxytryptamine (serotonin) receptor 2A, G protein-coupled): implicated via orthology, IEA based on HTR2A (Hsa)
- LOC100135405 (uncharacterized LOC100135405): implicated via orthology, IEA based on COMT (Hsa)

Disease: pathological gambling
An impulse control disorder that involves the uncontrollable impulse to gamble, irrespective of the interference the behaviour has on the individual's life.
Identifier: DOID:12399
Synonyms: compulsive gambling; gambling; pathologic gambling
Parent terms: is a impulse control disorder
